Organism: Homo sapiens
Source: Human Phenotype Ontology gene annotations

Genes with this phenotype in their diseases (9):
- ABCA1 (ATP binding cassette subfamily A member 1): Tangier disease (ORPHA:31150, frequent)
- ATRX (ATRX chromatin remodeler): Neuroendocrine tumor of stomach (ORPHA:100075, occasional)
- CASP10 (caspase 10): Autoimmune lymphoproliferative syndrome (ORPHA:3261, very frequent); autoimmune lymphoproliferative syndrome type 2A (OMIM:603909)
- FAS (Fas cell surface death receptor): Autoimmune lymphoproliferative syndrome (ORPHA:3261, very frequent); autoimmune lymphoproliferative syndrome type 1 (OMIM:601859)
- FASLG (Fas ligand): Autoimmune lymphoproliferative syndrome (ORPHA:3261, very frequent); autoimmune lymphoproliferative syndrome type 1 (OMIM:601859)
- FOXE1 (forkhead box E1): Familial papillary or follicular thyroid carcinoma (ORPHA:319487, frequent)
- HABP2 (hyaluronan binding protein 2): Familial papillary or follicular thyroid carcinoma (ORPHA:319487, frequent)
- MINPP1 (multiple inositol-polyphosphate phosphatase 1): Familial papillary or follicular thyroid carcinoma (ORPHA:319487, frequent)
- SDHD (succinate dehydrogenase complex subunit D): Carcinoid syndrome (ORPHA:100093, occasional)

Phenotype: Chronic noninfectious lymphadenopathy
A chronic form of lymphadenopathy that is not related to infection.
Identifier: HP:0002730
Parent terms: is a Lymphadenopathy
